convergent extension involved in gastrulation
Xenopus laevis, Gene Ontology annotations

The morphogenetic process in which an epithelium narrows along one axis and lengthens in a perpendicular axis usually resulting in the formation of the three primary germ layers, ectoderm, mesoderm and endoderm.

Identifier: GO:0060027
Parent terms: is a embryonic morphogenesis; is a convergent extension; part of gastrulation
Child terms with annotated genes: mediolateral intercalation (3)
Aspect: biological process
Evidence codes: IMP mutant phenotype; ISS sequence or structural similarity

Genes annotated directly (13):
- c2h2orf49.L (chromosome 2 C2orf49 homolog L homeolog): acts upstream of or within, IMP PMID:16680723
- dvl2.L (dishevelled segment polarity protein 2 L homeolog): acts upstream of or within, IMP PMID:10811222
- fzd7.L (frizzled class receptor 7 L homeolog): acts upstream of or within, IMP PMID:10727861; IMP PMID:10862746; IMP PMID:11477687; IMP PMID:16604063
- fzd7.S (frizzled class receptor 7 S homeolog): acts upstream of or within, IMP PMID:11477687
- gpr4l.L (G protein-coupled receptor 4 like gene 1 L homeolog): acts upstream of or within, IMP PMID:15930112
- nphp3.L (nephronophthisis 3 (adolescent) L homeolog): acts upstream of or within, IMP PMID:18371931
- prickle1.L (prickle planar cell polarity protein 1 L homeolog): acts upstream of or within, ISS
- prickle1.S (prickle planar cell polarity protein 1 S homeolog): acts upstream of or within, IMP PMID:12699625
- sdc4.L (syndecan 4 L homeolog): acts upstream of or within, IMP PMID:16604063; IMP PMID:17041718
- sdc4.S (syndecan 4 S homeolog): acts upstream of or within, IMP PMID:16604063; IMP PMID:17041718
- vangl2.L (VANGL planar cell polarity protein 2 L homeolog): acts upstream of or within, IMP PMID:11867525
- vangl2.S (VANGL planar cell polarity protein 2 S homeolog): acts upstream of or within, IMP PMID:12074560
- wnt11b.L (wingless-type MMTV integration site family, member 11B L homeolog): acts upstream of or within, IMP PMID:10769246

Further genes annotated to more specific terms (3):
- erbb4.L (erb-b2 receptor tyrosine kinase 4 L homeolog)
- septin7.L (septin 7 L homeolog)
- wdpcp.L (WD repeat containing planar cell polarity effector L homeolog)
